dopamine beta-hydroxylase deficiency
Rattus norvegicus, Rat Genome Database disease ontology annotations

An inherited metabolic disorder characterized by decreased beta-hydroxylation of dopamine in nerves resulting in impaired autonomic noradrenergic neurotransmission and clinical features including severely decreased norepinephrine levels, orthostatic hypotension, ptosis, nasal stuffiness, and delayed eye opening that has material basis in autosomal recessive inheritance of homozygous or compound heterozygous mutation in the dopamine beta-hydroxylase gene (DBH) on chromosome 9q34.

Identifier: DOID:0090145
Synonyms: congenital dopamine beta hydroxylase deficiency; dopamine b-hydroxylase; noradrenaline deficiency; norepinephrine deficiency; orthostatic hypotension 1; ORTHYP1
Parent terms: is a inherited metabolic disorder; is a Orthostatic Hypotension
Evidence codes: ISO sequence orthology; ISS sequence or structural similarity

Genes annotated directly (2):
- Dbh (dopamine beta-hydroxylase): ISO from CTD; ISO from OMIM; ISO from ClinVar PMID:11170900; 1 more
- Hspa5 (heat shock protein family A (Hsp70) member 5): ISO PMID:21209083
